MEF2D (myocyte enhancer factor 2D)
Homo sapiens, UniBind robust binding sites

Method: ChIP-seq peaks with a well-placed motif match, within 1000 bases of a transcription start site; from most of the collection's experiments

Genes with a site, most supported first (753):
C1orf174, LINC01134, RNU5E-1, AL021155.5, DHRS3, ENSG00000288927, AL031293.1, RNU1-2, USP48, LOC105376892, SESN2, AL009181.1, AL109945.1, LSM10, AL354702.2, LOC130932201, RNU5F-1, KIF2C, UROD, JUN, ENSG00000290013, ACADM, ENSG00000230863, ENSG00000240520, CLCA4,
PKN2, LRRC8C, LRRC8C-DT, ENSG00000271949, LRRC39, MYBPHL, STRIP1, CD53, LOC124904669, RNVU1-4, RNVU1-15, RNVU1-2A, RNVU1-31, HJV, RNVU1-6, ENSG00000233396, AC239799.2, ENSG00000287978, RNVU1-7, TARS2, POGZ, S100A2, ATP8B2, PKLR, LMNA,
LOC124900449, AIM2, KLHDC9, UFC1, MIR5187, FCRLA, UHMK1, SCYL3, PRDX6-AS1, CACYBP, LOC105371622, LINC01732, ENSG00000228918, NAV1, LINC01353, BTG2, BTG2-DT, SLC41A1, ENSG00000286619, AC092803.1, AC092803.4, ATF3, RPS6KC1, TLR5, LOC124904522,
CAPN2, ENSG00000289962, SDE2, ENSG00000289341, PARP1, LOC101927401, LOC124904546, NTPCR, ENSG00000289377, LINC01348, GNG4, KMO, COX20, BX323046.2, RNU6-947P, DRC8, KLF6, ENSG00000288755, AKR1E2, PRTFDC1, AL512598.1, ENSG00000285859, ACBD5, CREM, AL392046.1,
SNORD3J, DEPP1, ENSG00000289834, NRBF2, RPL21P92, AL133551.1, SIRT1, ENSG00000231471, ECD, FAM149B1, SYNPO2L, SEC24C, LOC124902453, ZNF503-AS1, BMPR1A, AC067750.1, RNU1-19P, PANK1, PANK1-AS1, RPL17P34, RPS2P36, PIK3AP1, AVPI1, LZTS2, ENSG00000166272,
AL139120.1, TIAL1, BCCIP, UROS, ENSG00000226900, NLRP6, AC131934.1, ART5, ART1, HBD, SYT9-AS1, ENSG00000289518, ZBED5, ZBED5-AS1, PSMA1, PDE3B, C11orf58, HTATIP2, LMO2, RAG1, TRAF6, ENSG00000280331, AC068205.1, MADD-AS1, FNBP4,
RN7SKP192, STX3, AP000640.1, SLC3A2, RASGRP2, ENSG00000289259, AP006287.2, AP003717.4, CLNS1A, PCF11, PICALM, FZD4-DT, CRYAB, DDX6, AP004609.3, USP2, USP2-AS1, OR8F1P, OR8G7P, OR8G5, LINC02714, RAD52, AC005293.1, FOXM1, RHNO1,
AC005840.2, CHD4, ENSG00000285238, C12orf57, RNU7-1, U47924.2, GABARAPL1, CCDC91, AC022364.1, ABCD2, PRICKLE1, SLC38A1, PCED1B-AS1, AC074029.3, DDN, KMT2D, TUBA1C, ENSG00000258101, TMT1A, ENSG00000289695, NR4A1, COPZ1, OR10AE3P, MBD6, DDIT3,
ENSG00000280320, NAP1L1, METTL25, CCDC59, Y_RNA, LOC105369908, TXNRD1-AS1, TCP11L2, DDX54, RITA1, SDSL, MIR4472-2, LINC02985, SBNO1, SBNO1-AS1, MIR8072, AC068790.3, RNU6-927P, AC079949.6, ADGRD1, CPAP, ENSG00000273628, ATP8A2, RNF6, AL138966.2,
LINC00426, ENSG00000288767, SLC25A15, NEK3, LINC00434, TM9SF2, ENSG00000280734, TPP2, COL4A2-AS1, TRAJ12, TRAJ11, TRAJ10, LOC100421646, HEATR5A, HEATR5A-DT, TRAPPC6B, MIA2, MIA2-AS1, ARID4A, PSMA3-AS1, SLC38A6, SLC39A9, ERH, SRSF5, LINC01629,
ALKBH1, SLIRP, RNU6-835P, HISLA, AL135818.3, IFI27, MIR4309, MIR4710, SLC12A6, LOC105370764, EIF2AK4, ENSG00000137843, UBR1, EPB42, TUBGCP4, ZSCAN29, AHCYP7, ENSG00000259712, ATOSA, MIR422A, AC100830.2, AC100830.3, PLEKHO2, ENSG00000249240, ENSG00000289992,
PIAS1, ANP32A, RPLP1, COX5A, ENSG00000259315, ENSG00000279758, FSD2, DET1, ENSG00000173867, MFGE8, RCCD1, ENSG00000258384, SNRPA1, SNRPA1-DT, AXIN1, SRRM2, SRRM2-AS1, PKMYT1, AC004233.3, AC004233.1, AC004233.2, ENSG00000260289, AC087190.2, RSL1D1, ENSG00000263307,
SNX29, NPIPB2, ENSG00000259899, LYRM1, NUPR1, ENSG00000260514, MYLK3, CPNE2, ADGRG3, AC018552.2, SLC12A4, NQO1, NQO1-DT, AARS1, DDX19B, GABARAPL2, ANKRD11, ANKRD11-AS2, ZZEF1, CYB5D2, ENO3, SPAG7, AC004771.4, DVL2, SLC2A4,
AC003688.2, AC007952.4, SNORD3D, WSB1, MIR4522, LINC03146, SYPL1P2, ENSG00000263709, EVI2B, 7SK, RDM1, ENSG00000275613, PSMB3, JUP, NAGLU, ENSG00000267765, ETV4, ASB16, DBF4B, AC068234.3, ENSG00000228782, ENSG00000291120, ENSG00000229944, ANKRD40, RAD51C,
TEX14, IGBP1C, RNFT1, RNFT1-DT, AC005828.4, GNA13, SPHK1, SEC14L1, SNHG20, ENSG00000279572, CYTH1, CCDC137, OXLD1, P4HB, MAFG, MAFG-AS1, AC145207.1, QTGAL, MYOM1, DLGAP1-AS6, AP001099.1, CXXC1, LINC01898, PTBP1, CIRBP,
UQCR11, ENSG00000267059, ZNF77, AC005339.1, MIR7-3HG, TMED1, C19orf38, ENSG00000267082, ZNF627, SYCE2, PKN1, TPM4, CCDC124, KCNN1, PDE4C, PGPEP1, GDF15, MIR3189, AC005381.1, ERVE-5, ENSG00000288731, ENSG00000289246, ZNF850, AC104534.1, SARS2,
MRPS12, ENSG00000288919, TIMM50, SNRPA, ACTMAP, ERCC1, DACT3, DACT3-AS1, PLA2G4C, CARD8, CARD8-AS1, SEC1P, BAX, PTH2, GFY, FPR2, ZNF784, ENSG00000266907, ZNF460, ZNF460-AS1, ENSG00000236008, ENSG00000290023, LOC124900530, RAD51AP2, RHOB,
ENSG00000290108, AC012065.1, AC074011.1, BIRC6-AS2, ATL2, MAP4K3, RTN4, PUS10, PEX13, CCT4, ENSG00000288986, LOC105369167, SMANTIS, PCBP1-AS1, LINC01816, ENSG00000235035, POLE4, LOC105373496, FHL2, AC018802.2, AC068282.2, GLS, AC005540.1, RNU6-169P, KLF7,
MIR7845, CREB1, ENSG00000223725, ATIC, AC092844.1, AC122136.1, USP37, CNOT9, DNAJB2, DNPEP, DNPEP-AS1, KLHL30, NRSN2, NRSN2-AS1, CSNK2A1, ENSG00000252096, ENSG00000233578, SHLD1, MKKS, SLX4IP, AL121759.2, ENSG00000279322, ENSG00000231034, PHF20, PPP1R16B,
SPATA2, LINC01270, ADNP, ADNP-AS1, ENSG00000287886, GNAS, ATP5F1E, ENSG00000289837, AL357033.3, ENSG00000290523, CHODL, ENSG00000236056, LINC01436, AP001053.1, ENSG00000283023, LOC124900476, CHCHD10, MYO18B, AL020994.1, RN7SL633P, YWHAH, YWHAH-AS1, MICALL1, DDX17, GRAP2,
TMA7B, MIR4766, ACO2, KLHDC7B, LOC124906209, VHL, CAND2, LINC00620, CCDC174, ENSG00000228791, NIFKP7, CNOT10, DLEC1P1, ENSG00000289169, GLYCTK, SLMAP, ENSG00000244513, FOXP1, MIR1284, EIF4E3, GBE1, CGGBP1, C3orf38, RDUR, COX17,
DAGARR, ENSG00000289351, ATP2C1, UBA5, DZIP1L, ZBTB38, PLSCR2, LINC00881, ENSG00000289409, CCNL1, MTND4LP10, ENSG00000242178, LRRC77P, ABCF3, LINC02026, SMCO1, LINC02517, LOC100129344, LINC01258, TMEM156, TMEM33, ENSG00000249771, LNX1, LNX1-AS2, ENAM-AS1,
CXCL2, ENSG00000289241, PARM1-AS1, AC112253.1, ANTXR2, HELQ, MRPS18C, MIR3684, H2AZ1, ENSG00000245322, FAM241A, LINC02615, ELF2, ENSG00000288785, OTUD4, AC079340.1, RN7SL446P, CLCN3, AC093849.3, MIR4276, ENSG00000250636, AC084871.1, ACSL1, MIR3945HG, LOC124900957,
ANKRD55-AS1, CENPK, TRIM23, TRAPPC13, SHLD3, SREK1, AC025442.1, MAST4, ENSG00000229666, S100Z, MEF2C, ARRDC3-AS1, AC063976.1, TH2LCRR, RNU5B-4P, VTRNA1-2, TCERG1, CAMK2A, CCDC69, RNF145, LOC124900203, BOD1, ENSG00000229282, LOC100130357, ENSG00000234261,
5S_rRNA, ENSG00000287626, KIAA0319, ZSCAN31, ENSG00000290051, ATAT1, AGER, HMGA1, ENSG00000288879, FANCE, PIM1, TUBBP9, ATP6V0CP3, SLC35B2, RPL36P10, ENSG00000279127, EEF1A1, LINC02542, BEND3, AFG1L, ENSG00000219329, ASF1A, ENSG00000290029, ENSG00000283265, LOC102723690,
ENSG00000257065, AL138916.2, LOC124901426, ZBTB2, IQCE, AC072054.1, TNRC18, AC092171.4, SNORA80D, SCIN, AC011287.1, HDAC9, LINC02981, MTURN, ENSG00000290103, AQP1, ENSG00000290065, PPIA, AC099681.2, GTF2IRD1, HSPB1, CLDN12, ENSG00000273299, CHCHD4P1, SAMD9L,
NAPEPLD, SMIM30, ENSG00000289630, ASB15, ARF5, LINC-PINT, CREB3L2, TBXAS1, EZH2, ENSG00000188707, KCNH2, RHEB, ACTR3B, ENSG00000289146, UBE3C, MYOM2, ERI1, ENSG00000253887, ENSG00000248538, VPS37A, CNOT7, DMTN, SLC39A14, ENSG00000289461, ELP3,
LEPROTL1, ENSG00000289334, AP3M2, ASPH, ENSG00000254119, GDAP1, AC103952.1, MRPS28, RN7SL107P, SNX16, LINC02235, AP003472.2, ENSG00000202360, OXR1, SACK1A, ENSG00000253258, KLHL38, ENSG00000253227, TYW2, MIR1207, PVT1, ENSG00000254275, PTP4A3, ZC3H3, RN7SKP175,
AC067930.8, OPLAH, ADCK5, RANBP6, SPINK4, NFX1, SUGT1P1, AL355377.4, ENSG00000287287, MELK, BANCR, ABHD17B, C9orf85, ZFAND5, ENSG00000288865, ENSG00000288968, ENSG00000289123, ZNF169, AL133477.3, GAS2L1P2, HEMGN, ENSG00000277465, AL359710.1, PRPF4, CDC26,
GSN, AL513122.2, NEK6, ENSG00000287782, ENG, LOC124902280, PTPA, AL161785.2, ENSG00000179082, LOC124900275, TOR1A, FUBP3, HADHBP1, OFD1, TRAPPC2, KLHL15, ENSG00000238123, ENSG00000289570, USP9X, KDM5C, TRMT2B, DNAAF6, NUP62CL, STAG2, FIRRE,
ENSG00000225400, AL683813.1, RN7SL697P
